Organism: Homo sapiens
Source: Enrichr library Rummagene signatures
Set type: gene sets mined from supplementary tables of open-access papers
Resource: https://rummagene.com/

Labelled down (537):
ABCA8 ACP3 ACSL1 ACSL3 ADAM9 ADAMTS3 ADGRG6 ADH1A ADH1B ADH1C ADH5 ADO AFF1 AKAP7 AKT3 ALDH1A1 ALDH1A3 ALDH3A2 ALDH6A1 AMIGO2 AMMECR1 ANK3 ANKRA2 ANXA3 ANXA4
ANXA8 ANXA8L1 AOX1 AQP9 ARAP2 ARFIP1 ARHGAP44 ARHGAP6 ARHGEF10 ARMC8 ARMCX1 ASAH1 ASPH ATF1 ATG5 ATMIN ATP10D ATP2C1 ATP8A1 ATXN1 BAMBI BCHE BCL2 BDH2 BICC1
BLTP3B BMI1 BNC1 BPTF BTAF1 C3 CADPS2 CALB2 CALD1 CAST CAV1 CAV2 CBX7 CCNG2 CD209 CDC14B CDC14C CDC42BPA CDC42EP3 CDKN1B CDV3 CELF2 CETN3 CFH CFHR1
CFHR2 CFI CHGB CHMP2B CHMP3 CHMP5 CHN2 CHRDL1 CHST15 CIRBP CLDN15 CLIC5 CLK1 COBLL1 COL4A5 COLEC12 COMMD3-BMI1 CPE CPVL CREBL2 CSGALNACT1 CSGALNACT2 CSTA CSTF2T CUX1
CYB5A CYP39A1 DAAM1 DAPK1 DCN DCUN1D4 DDHD2 DDX17 DHRS7 DHX29 DICER1 DLG5 DMD DMXL1 DNAJB9 DOCK4 DPP4 DPY19L1 DPYD DPYSL2 DSC3 DSE DST ECI2 ECM2
ECPAS EFEMP1 EFHC1 EHBP1 EID1 EIF4B EIF5 ELOVL5 EPB41L4B EPS15 EPS8 ETS2 EZR FAM120A FAM13A FAM13B FAS FAT1 FBXL5 FBXO3 FBXO9 FBXW2 FEM1B FERMT2 FEZ2
FGF13 FGF9 FHL1 FKBP11 FLRT3 FNDC3A FRMD4B FRY FYCO1 FZD1 FZD7 GALC GALNT11 GALNT12 GAS1 GATA6 GCA GCOM1 GET1 GFPT2 GHR GJA1 GLS GNG11 GPM6A
GPR137B GPRASP1 GRAMD1C GRB10 GREB1 GSAP GSDME GSPT2 HAS1 HBA1 HBA2 HBB HBD HBE1 HDAC4 HEBP1 HEG1 HERC1 HERC2 HMGCR HNMT HNRNPA3 HNRNPD HNRNPDL HOXC6
HP HPR HS2ST1 HSD17B11 HSD17B2 HSD17B4 HSD17B6 HSPA2 HTATSF1 IBTK ID4 IGFBP6 IL18 IL1R1 IL6ST IMPA1 ING3 IQGAP1 IRS1 ISCA1 ISOC1 ITGAM KAT2B KDR KIDINS220
KLF10 KLF4 LAMA4 LAMB1 LAMP2 LANCL1 LEPROT LGALS2 LGALS8 LHX2 LIPA LUC7L3 LXN LY75 LY75-CD302 LYZ MAF MAN1A1 MAOA MAP3K5 MAP3K8 MARCO MARF1 MARK3 MBP
MDFIC ME1 MED13 MEF2C MEIS2 MEOX2 MET MFF MICA MICB MNDA MPDZ MS4A4A MS4A4E MST1 MST1L MTUS1 MYRF MYZAP N4BP2L1 N4BP2L2 NAP1L3 NBEA NBR1 NCOA4
NDN NDNF NDUFA5 NEFH NEK7 NELL2 NFIB NFYB NKX3-1 NLGN4X NLGN4Y NOAZFP NPEPPS NPTN NPY1R NR2F1 NR2F2 NR3C1 NRXN3 NSG1 NT5C1B NT5C1B-RDH14 NT5E OAT OGN
OGT OLFML1 OSBPL1A OSTM1 PAFAH1B1 PAPSS2 PARVA PAXBP1 PCDH9 PCF11 PCMT1 PCOLCE2 PDE8B PDGFC PDGFD PDGFRA PDLIM5 PDPN PDZD2 PEG3 PER2 PGRMC2 PHACTR2 PHF3 PHKB
PHLPP2 PICALM PIK3R1 PIP5K1B PITPNC1 PJA2 PKD2 PKN2 PLA2G4A PLCB1 PLCE1 PLCL2 PLIN2 PLPP1 PLSCR4 PMP22 PNISR PNMA1 PNMA8A PNRC2 PODXL POLR2M PPP2R5C PPWD1 PREPL
PRG4 PRKAR1A PRKAR2B PRKCA PRNP PROCR PROS1 PSD3 PTCH1 PTGDR PTGER3 PTGER4 PTGIS PTP4A2 PTPN13 PTPRC PTPRZ1 PURA PYHIN1 QKI RAB11FIP2 RAB38 RABGAP1 RABGAP1L RALGAPA1
RAP2C RAPGEF2 RARRES1 RASA1 RBL2 RBM25 RCHY1 RDX RECK REEP1 RETREG1 RGL1 RGS4 RHOT1 RIPOR2 RNASE4 RNF103-CHMP3 RNF128 RNF38 ROCK1 RRAS2 RSRP1 RTN1 RTN4 RUBCNL
RUFY3 RUNX1T1 RXYLT1 S100A8 S100PBP SACM1L SAP18 SARAF SCAMP1 SCG5 SCP2 SDC2 SDCBP SEC24B SECISBP2 SEH1L SEL1L3 SEMA3C SEMA5A SEPTIN10 SERINC1 SERPINB9 SFPQ SFRP1 SGCG
SH3BGRL SH3BP5 SH3GLB1 SHTN1 SIRPA SLC16A1 SLC25A36 SLC30A5 SLC31A2 SLC39A6 SLC39A8 SLC46A3 SLC4A4 SLC7A8 SLK SLTM SMAD2 SMARCA2 SNCA SNCAIP SNX1 SNX7 SOBP SPAG9 SPOCK1
ST3GAL5 STK26 SULF1 SUN1 SVEP1 SYPL1 TACC1 TARDBP TASOR TBC1D4 TBC1D9 TCF21 TCF4 TDP2 TFPI TFPI2 TGFBR2 THBD THOC2 TIAM1 TJP2 TLE4 TMEM255A TMEM50A TMX4
TNFAIP8 TNFRSF10A TNFRSF10B TNFRSF10C TNFRSF10D TNKS TNPO1 TNXA TNXB TOB1 TOGARAM1 TPBG TPD52L1 TPP1 TRA2A TRAF5 TRAK2 TRIM2 TRMT1L TRPC1 TSPAN13 TSPAN5 TSPAN8 TSPYL1 TSPYL6
TTC28 TVP23B TVP23C TVP23C-CDRT4 TXNDC15 TXNIP UBA3 UBE2I UBL3 UFSP2 UPK1B UPK3B USP12 VLDLR VPS13C WASF3 WDFY3 WDR44 WLS WNT2B WNT5A WSB1 WT1 YTHDC2 ZBED5
ZBTB1 ZBTB18 ZBTB20 ZCCHC8 ZDHHC17 ZFPM2 ZKSCAN7 ZNF112 ZNF23 ZNF395 ZNF45 ZNF852

Set: PMC8449529-peerj-09-12171-s004.xlsx-Bonome Ovarian DOWN-Down-regulated Genes In Bonome Ovarian From The Oncomine Database
Study: PMC8449529
